microRNA set: GO0006379 mrna cleavage
Species: Homo sapiens
Database: miEAA, miRWalk GO mature

microRNAs (39):
hsa-miR-92a-3p, hsa-miR-26a-5p, hsa-miR-128-3p, hsa-miR-193a-3p, hsa-let-7b-5p, hsa-miR-324-5p, hsa-miR-378a-3p, hsa-miR-93-5p, hsa-miR-129-2-3p, hsa-miR-183-5p, hsa-miR-215-5p, hsa-miR-335-5p, hsa-miR-193b-3p, hsa-miR-331-3p, hsa-miR-18a-3p, hsa-miR-484, hsa-miR-192-5p, hsa-miR-375-3p, hsa-miR-30a-5p, hsa-let-7a-5p, hsa-let-7c-5p, hsa-miR-24-3p, hsa-miR-708-5p, hsa-miR-590-3p, hsa-miR-149-5p,
hsa-miR-342-3p, hsa-miR-615-3p, hsa-miR-17-5p, hsa-miR-132-3p, hsa-let-7e-5p, hsa-miR-1-3p, hsa-miR-26b-5p, hsa-miR-124-3p, hsa-miR-197-3p, hsa-miR-503-5p, hsa-miR-93-3p, hsa-miR-1301-3p, hsa-miR-15a-5p, hsa-miR-18a-5p
